Gene set: MP:0000714 increased thymocyte number
Species: Mus musculus
Database: Enrichr library MGI Mammalian Phenotype 2017
Set type: genes associated with a phenotype

Genes (15):
Cdk6, E2f1, Gnai2, Klf13, Coro1a, Zeb1, Tbata, Nfkbia, Stk4, Cd7, Tnfrsf8, Gadd45a, Pag1, Ruvbl2, Bax
